Organism: Homo sapiens
Source: DisGeNET, curated associations
Class: Neoplastic Process

Associated genes (137):
- CTNNB1 (catenin beta 1): score 0.90; CGI, CTD, UNIPROT; 2 papers
- BRCA1 (BRCA1 DNA repair associated): score 0.80; CGI, CTD, GENOMICS_ENGLAND, UNIPROT; 9 papers
- BRCA2 (BRCA2 DNA repair associated): score 0.80; CGI, CTD, GENOMICS_ENGLAND, UNIPROT; 1 papers
- AKT1 (AKT serine/threonine kinase 1): score 0.70; CGI, CTD, GENOMICS_ENGLAND; 3 papers
- ERBB2 (erb-b2 receptor tyrosine kinase 2): score 0.70; CGI, CTD, UNIPROT; 4 papers
- KRAS (KRas proto-oncogene, GTPase): score 0.70; CGI, CTD; 1 papers
- MLH1 (mutL homolog 1): score 0.70; CGI, CTD, GENOMICS_ENGLAND; 1 papers
- MSH2 (mutS homolog 2): score 0.70; CGI, CTD, GENOMICS_ENGLAND; 1 papers
- PIK3CA (phosphatidylinositol-4,5-bisphosphate 3-kinase catalytic subunit alpha): score 0.70; CGI, CTD, UNIPROT; 1 papers
- PTEN (phosphatase and tensin homolog): score 0.70; CGI, CTD; 1 papers
- RAD51C (RAD51 paralog C): score 0.70; CTD, GENOMICS_ENGLAND; 1 papers
- TP53 (tumor protein p53): score 0.70; CGI, CTD; 1 papers
- BRIP1 (BRCA1 interacting DNA helicase 1): score 0.70; CTD, UNIPROT; 1 papers
- CDH1 (cadherin 1): score 0.69; CTD, GENOMICS_ENGLAND, UNIPROT; 1 papers
- PMS2 (PMS1 homolog 2, mismatch repair system component): score 0.63; CGI, GENOMICS_ENGLAND; 0 papers
- OPCML (opioid binding protein/cell adhesion molecule like): score 0.61; CGI, CTD, UNIPROT; 1 papers
- BRAF (B-Raf proto-oncogene, serine/threonine kinase): score 0.60; CGI, UNIPROT; 0 papers
- CCNE1 (cyclin E1): score 0.60; CGI, CTD; 1 papers
- ESR1 (estrogen receptor 1): score 0.60; CGI; 0 papers
- RAD51D (RAD51 paralog D): score 0.60; CTD, GENOMICS_ENGLAND; 1 papers
- RRAS2 (RAS related 2): score 0.60; CGI, GENOMICS_ENGLAND, UNIPROT; 0 papers
- MSH6 (mutS homolog 6): score 0.57; CGI, GENOMICS_ENGLAND; 0 papers
- PRKN (parkin RBR E3 ubiquitin protein ligase): score 0.55; CTD, GENOMICS_ENGLAND; 0 papers
- STK11 (serine/threonine kinase 11): score 0.55; CGI, UNIPROT; 0 papers
- TP63 (tumor protein p63): score 0.53; CTD, UNIPROT; 1 papers
- SMARCA4 (SWI/SNF related BAF chromatin remodeling complex subunit ATPase 4): score 0.51; CGI, CTD; 4 papers
- BNC2 (basonuclin zinc finger protein 2): score 0.44; CTD; 1 papers
- CHMP4C (charged multivesicular body protein 4C): score 0.41; CTD; 2 papers
- EGFR (epidermal growth factor receptor): score 0.40; CTD; 2 papers
- FOLR1 (folate receptor alpha): score 0.40; CTD; 1 papers
- IL6 (interleukin 6): score 0.40; CTD; 1 papers
- CXCL8 (C-X-C motif chemokine ligand 8): score 0.40; CTD; 2 papers
- EPCAM (epithelial cell adhesion molecule): score 0.40; CTD; 1 papers
- MYC (MYC proto-oncogene, bHLH transcription factor): score 0.40; CTD; 1 papers
- MAPK1 (mitogen-activated protein kinase 1): score 0.40; CTD; 1 papers
- STAT3 (signal transducer and activator of transcription 3): score 0.40; CTD; 1 papers
- TERT (telomerase reverse transcriptase): score 0.40; CTD; 1 papers
- SKAP1 (src kinase associated phosphoprotein 1): score 0.40; CTD; 1 papers
- MSLN (mesothelin): score 0.40; CTD; 1 papers
- TIPARP (TCDD inducible poly(ADP-ribose) polymerase): score 0.40; CTD; 1 papers
- BABAM1 (BRISC and BRCA1 A complex member 1): score 0.40; CTD; 1 papers
- MUC16 (mucin 16, cell surface associated): score 0.40; CTD; 1 papers
- FASN (fatty acid synthase): score 0.39; CTD; 1 papers
- MET (MET proto-oncogene, receptor tyrosine kinase): score 0.39; CTD; 1 papers
- ZEB1 (zinc finger E-box binding homeobox 1): score 0.39; CTD; 1 papers
- AKT2 (AKT serine/threonine kinase 2): score 0.38; CGI; 0 papers
- MTOR (mechanistic target of rapamycin kinase): score 0.38; CTD; 2 papers
- SPARC (secreted protein acidic and cysteine rich): score 0.38; CTD; 1 papers
- TNFSF10 (TNF superfamily member 10): score 0.38; CTD; 1 papers
- CDKN1B (cyclin dependent kinase inhibitor 1B): score 0.37; CTD; 1 papers
- TUBB3 (tubulin beta 3 class III): score 0.37; CTD; 1 papers
- SULF1 (sulfatase 1): score 0.37; CTD; 1 papers
- XIAP (X-linked inhibitor of apoptosis): score 0.36; CTD; 1 papers
- CAV1 (caveolin 1): score 0.36; CTD; 1 papers
- CYP1B1 (cytochrome P450 family 1 subfamily B member 1): score 0.36; CTD; 1 papers
- MAPK3 (mitogen-activated protein kinase 3): score 0.36; CTD; 1 papers
- YAP1 (Yes1 associated transcriptional regulator): score 0.36; CTD; 1 papers
- WNT7A (Wnt family member 7A): score 0.35; CTD; 1 papers
- AREG (amphiregulin): score 0.34; CTD; 1 papers
- DPH1 (diphthamide biosynthesis 1): score 0.34; UNIPROT; 0 papers
- EDNRA (endothelin receptor type A): score 0.34; CTD; 1 papers
- MECOM (MDS1 and EVI1 complex locus): score 0.34; CTD; 1 papers
- MKI67 (marker of proliferation Ki-67): score 0.34; CTD; 1 papers
- KLK10 (kallikrein related peptidase 10): score 0.34; CTD; 1 papers
- SKP2 (S-phase kinase associated protein 2): score 0.34; CTD; 1 papers
- BIRC5 (baculoviral IAP repeat containing 5): score 0.33; CTD; 4 papers
- ATP7B (ATPase copper transporting beta): score 0.33; CTD; 1 papers
- GADD45A (growth arrest and DNA damage inducible alpha): score 0.33; CTD; 1 papers
- FGF1 (fibroblast growth factor 1): score 0.33; CTD; 1 papers
- SLC5A5 (solute carrier family 5 member 5): score 0.33; CTD; 1 papers
- TP53BP1 (tumor protein p53 binding protein 1): score 0.33; CTD; 1 papers
- TYMS (thymidylate synthetase): score 0.33; CTD; 1 papers
- HDAC6 (histone deacetylase 6): score 0.33; CTD; 1 papers
- CDK12 (cyclin dependent kinase 12): score 0.33; CGI; 0 papers
- ATR (ATR checkpoint kinase): score 0.32; CGI; 0 papers
- BCL9 (BCL9 transcription coactivator): score 0.32; CTD; 1 papers
- CCND2 (cyclin D2): score 0.32; CTD; 1 papers
- NR5A1 (nuclear receptor subfamily 5 group A member 1): score 0.32; CTD; 1 papers
- MRE11 (MRE11 double strand break repair nuclease): score 0.32; UNIPROT; 0 papers
- NME2 (NME/NM23 nucleoside diphosphate kinase 2): score 0.32; CTD; 1 papers
- MAP2K1 (mitogen-activated protein kinase kinase 1): score 0.32; CGI; 0 papers
- NECTIN2 (nectin cell adhesion molecule 2): score 0.32; CTD; 1 papers
- RBL2 (RB transcriptional corepressor like 2): score 0.32; CTD; 1 papers
- SLC2A1 (solute carrier family 2 member 1): score 0.32; CTD; 1 papers
- SOD2 (superoxide dismutase 2): score 0.32; CTD; 2 papers
- BAP1 (BRCA1 associated deubiquitinase 1): score 0.32; CTD; 1 papers
- SELENBP1 (selenium binding protein 1): score 0.32; CTD; 2 papers
- ATG5 (autophagy related 5): score 0.32; CTD; 1 papers
- ATG7 (autophagy related 7): score 0.32; CTD; 1 papers
- DESI2 (desumoylating isopeptidase 2): score 0.32; CTD; 1 papers
- ARL11 (ARF like GTPase 11): score 0.32; CTD; 1 papers
- ALOX5 (arachidonate 5-lipoxygenase): score 0.31; CTD; 1 papers
- ANXA3 (annexin A3): score 0.31; CTD; 1 papers
- EREG (epiregulin): score 0.31; CTD; 1 papers
- ERCC4 (ERCC excision repair 4, endonuclease catalytic subunit): score 0.31; CGI; 0 papers
- HOXD1 (homeobox D1): score 0.31; CTD; 1 papers
- HOXD11 (homeobox D11): score 0.31; CTD; 1 papers
- IL6ST (interleukin 6 cytokine family signal transducer): score 0.31; CTD; 1 papers
- PIK3R1 (phosphoinositide-3-kinase regulatory subunit 1): score 0.31; CGI; 0 papers
- SOD1 (superoxide dismutase 1): score 0.31; CTD; 1 papers
- TLR4 (toll like receptor 4): score 0.31; CTD; 1 papers
- ITGA8 (integrin subunit alpha 8): score 0.31; CTD; 1 papers
- URI1 (URI1 prefoldin like chaperone): score 0.31; CTD; 1 papers
- DYRK1B (dual specificity tyrosine phosphorylation regulated kinase 1B): score 0.31; CTD; 1 papers
- DLC1 (DLC1 Rho GTPase activating protein): score 0.31; CTD; 1 papers
- CAMKK2 (calcium/calmodulin dependent protein kinase kinase 2): score 0.31; CTD; 1 papers
- JMJD6 (jumonji domain containing 6, arginine demethylase and lysine hydroxylase): score 0.31; CTD; 1 papers
- RNF43 (ring finger protein 43): score 0.31; CGI; 0 papers
- PRTFDC1 (phosphoribosyl transferase domain containing 1): score 0.31; CTD; 1 papers
- GPR150 (G protein-coupled receptor 150): score 0.31; CTD; 1 papers
- ALOX12B (arachidonate 12-lipoxygenase, 12R type): score 0.30; CTD; 1 papers
- AQP3 (aquaporin 3 (Gill blood group)): score 0.30; CTD; 1 papers
- ATF3 (activating transcription factor 3): score 0.30; CTD; 1 papers
- CCNH (cyclin H): score 0.30; CTD; 1 papers
- DOK1 (docking protein 1): score 0.30; CTD; 1 papers
- ERCC6 (ERCC excision repair 6, chromatin remodeling factor): score 0.30; CGI; 0 papers
- GRIK2 (glutamate ionotropic receptor kainate type subunit 2): score 0.30; CTD; 1 papers
- HOXB9 (homeobox B9): score 0.30; CTD; 1 papers
- HOXD9 (homeobox D9): score 0.30; CTD; 1 papers
- IL11RA (interleukin 11 receptor subunit alpha): score 0.30; CTD; 1 papers
- PMS1 (PMS1 homolog 1, mismatch repair system component): score 0.30; CGI; 0 papers
- PPP1CC (protein phosphatase 1 catalytic subunit gamma): score 0.30; CTD; 1 papers
- PRC1 (protein regulator of cytokinesis 1): score 0.30; CTD; 1 papers
- SRSF10 (serine and arginine rich splicing factor 10): score 0.30; CTD; 1 papers
- POP4 (POP4 ribonuclease P/MRP subunit): score 0.30; CTD; 1 papers
- FAM107A (family with sequence similarity 107 member A): score 0.30; UNIPROT; 0 papers
- SPDEF (SAM pointed domain containing ETS transcription factor): score 0.30; CTD; 1 papers
- HAUS6 (HAUS augmin like complex subunit 6): score 0.30; CTD; 1 papers
- LRRC59 (leucine rich repeat containing 59): score 0.30; CTD; 1 papers
- TRMT11 (tRNA methyltransferase 11): score 0.30; CTD; 1 papers
- WDR77 (WD repeat domain 77): score 0.30; CTD; 1 papers
- PLEKHF1 (pleckstrin homology and FYVE domain containing 1): score 0.30; CTD; 1 papers
- C19orf12 (chromosome 19 open reading frame 12): score 0.30; CTD; 1 papers
- MACIR (macrophage immunometabolism regulator): score 0.30; CTD; 1 papers
- LRRC46 (leucine rich repeat containing 46): score 0.30; CTD; 1 papers
- KANSL1 (KAT8 regulatory NSL complex subunit 1): score 0.30; CTD; 1 papers
- SLC22A10 (solute carrier family 22 member 10 (gene/pseudogene)): score 0.30; CTD; 1 papers

Disease: Malignant neoplasm of ovary
UMLS: C1140680
